Disease: Familial dilated cardiomyopathy
Species: Homo sapiens
Database: DisGeNET, all sources
UMLS: C0340427
Class: Disease or Syndrome

Score 0.3 or more (44):
- TTN (titin)
- RBM20 (RNA binding motif protein 20)
- SCN5A (sodium voltage-gated channel alpha subunit 5)
- TNNT2 (troponin T2, cardiac type)
- BAG3 (BAG cochaperone 3)
- MYH7 (myosin heavy chain 7)
- MYBPC3 (myosin binding protein C3)
- MYH6 (myosin heavy chain 6)
- DMD (dystrophin)
- DES (desmin)
- PLN (phospholamban)
- SGCD (sarcoglycan delta)
- TPM1 (tropomyosin 1)
- ACTC1 (actin alpha cardiac muscle 1)
- TMPO (thymopoietin)
- ACTN2 (actinin alpha 2)
- CRYAB (crystallin alpha B)
- DSG2 (desmoglein 2)
- FKTN (fukutin)
- FHL2 (four and a half LIM domains 2)
- LAMA4 (laminin subunit alpha 4)
- PSEN1 (presenilin 1)
- PSEN2 (presenilin 2)
- RAF1 (Raf-1 proto-oncogene, serine/threonine kinase)
- SDHA (succinate dehydrogenase complex flavoprotein subunit A)
- TAFAZZIN (tafazzin, phospholipid-lysophospholipid transacylase)
- TNNC1 (troponin C1, slow skeletal and cardiac type)
- TNNI3 (troponin I3, cardiac type)
- VCL (vinculin)
- CSRP3 (cysteine and glycine rich protein 3)
- TCAP (titin-cap)
- TAF1A (TATA-box binding protein associated factor, RNA polymerase I subunit A)
- ABCC9 (ATP binding cassette subfamily C member 9)
- CAP2 (cyclase associated actin cytoskeleton regulatory protein 2)
- NEBL (nebulette)
- TXNRD2 (thioredoxin reductase 2)
- LDB3 (LIM domain binding 3)
- DOLK (dolichol kinase)
- ANKRD1 (ankyrin repeat domain 1)
- GATAD1 (GATA zinc finger domain containing 1)
- PRDM16 (PR/SET domain 16)
- PPCS (phosphopantothenoylcysteine synthetase)
- MYPN (myopalladin)
- NEXN (nexilin F-actin binding protein)

Score 0.1 to 0.3 (2):
LMNA, TTN-AS1

Score below 0.1, mostly text-mined (37):
ACTB CMD1B LAG3 CHRM2 GATA4 APP CALD1 NKX2-5 FLNC GATA6 GJA1 HSPA1B HSP90AA1 KCNJ12 MEF2A MEOX1 MYL2 MYLK MYOG CNTN3 REN SOX9 PDLIM7 HAND2 SRA1
PPIF BCAP31 MYL12A MYEF2 TRIT1 CASZ1 ERBIN MYLK3 MYL12B GATA5 LAMA1 LINC01672
